# KAEMPHEROL

Organism: Homo sapiens
Source: DGIdb

Targets (18):
- HIF1A (hypoxia inducible factor 1 subunit alpha): DTC
- RELA (RELA proto-oncogene, NF-kB subunit): DTC
- NFE2L2 (NFE2 like bZIP transcription factor 2): DTC
- RACGAP1 (Rac GTPase activating protein 1): DTC
- CYP2C9 (cytochrome P450 family 2 subfamily C member 9): DTC
- CYP2A13 (cytochrome P450 family 2 subfamily A member 13): inhibitor; GuideToPharmacology
- CYP1A2 (cytochrome P450 family 1 subfamily A member 2): DTC
- ESR1 (estrogen receptor 1): DTC
- NFKB2 (nuclear factor kappa B subunit 2): DTC
- HPGD (15-hydroxyprostaglandin dehydrogenase): DTC
- CTDSP1 (CTD small phosphatase 1): DTC
- CYP2D6 (cytochrome P450 family 2 subfamily D member 6 (gene/pseudogene)): DTC
- MAPT (microtubule associated protein tau): DTC
- CYP3A4 (cytochrome P450 family 3 subfamily A member 4): DTC
- POLI (DNA polymerase iota): DTC
- POLH (DNA polymerase eta): DTC
- HSD17B10 (hydroxysteroid 17-beta dehydrogenase 10): DTC
- NFKB1 (nuclear factor kappa B subunit 1): DTC
